# box H/ACA snoRNP assembly

Organism: Rattus norvegicus
Source: Gene Ontology annotations
Aspect: biological process
Evidence codes: IBA biological aspect of ancestor; IEA electronic annotation

The aggregation, arrangement and bonding together of proteins and a box H/ACA snoRNA to form a box H/ACA small nucleolar ribonucleoprotein (snoRNP) complex.

Genes annotated directly (2):
- Naf1 (nuclear assembly factor 1 ribonucleoprotein): involved in, IEA; IBA
- Shq1 (SHQ1, H/ACA ribonucleoprotein assembly factor): involved in, IEA

Identifier: GO:0000493
Synonyms: box H/ACA small nucleolar ribonucleoprotein complex assembly
Parent terms: is a small nucleolar ribonucleoprotein complex assembly
